Organism: Homo sapiens
Source: Harmonizome dataset Pathway Commons Protein-Protein Interactions
Set type: interacting protein
Association: protein-protein associations from low-throughput or high-throughput protein-protein interaction data
Measurement: association by data aggregation

Genes (18):
- IFNL2 (interferon lambda 2)
- IFNL3 (interferon lambda 3)
- IL10 (interleukin 10)
- IL10RA (interleukin 10 receptor subunit alpha)
- IL22 (interleukin 22)
- IRS1 (insulin receptor substrate 1)
- IRS2 (insulin receptor substrate 2)
- JAK3 (Janus kinase 3)
- MAX (MYC associated transcriptional regulator X)
- PIK3CA (phosphatidylinositol-4,5-bisphosphate 3-kinase catalytic subunit alpha)
- PIK3CB (phosphatidylinositol-4,5-bisphosphate 3-kinase catalytic subunit beta)
- SHC1 (SHC adaptor protein 1)
- SLA2 (Src like adaptor 2)
- SOS1 (SOS Ras/Rac guanine nucleotide exchange factor 1)
- SOS2 (SOS Ras/Rho guanine nucleotide exchange factor 2)
- UBC (ubiquitin C)
- UCN2 (urocortin 2)
- UCN3 (urocortin 3)

Set: IL10RB
interleukin 10 receptor, beta. The protein encoded by this gene belongs to the cytokine receptor family. It is an accessory chain essential for the active interleukin 10 receptor complex. Coexpression of this and IL10RA proteins has been shown to be required for IL10-induced signal transduction. This gene and three other interferon receptor genes, IFAR2, IFNAR1, and IFNGR2, form a class II cytokine receptor gene cluster located in a small region on chromosome 21. [provided by RefSeq, Jul 2008] (NCBI Entrez Gene Database, 3588)
Link: http://www.ncbi.nlm.nih.gov/gene/3588
